# Nsd1 (nuclear receptor-binding SET-domain protein 1)

Organism: Mus musculus
Source: RegNetwork

Targets (5):
- Plod1 (procollagen-lysine, 2-oxoglutarate 5-dioxygenase 1)
- Plod2 (procollagen lysine, 2-oxoglutarate 5-dioxygenase 2)
- Plod3 (procollagen-lysine, 2-oxoglutarate 5-dioxygenase 3)
- Rxra (retinoid X receptor alpha)
- Sharpin (SHANK-associated RH domain interacting protein)
